Organism: Canis lupus familiaris
Source: Gene Ontology annotations
Aspect: molecular function
Evidence codes: IBA biological aspect of ancestor; IEA electronic annotation

Genes annotated directly (3):
- EIF2AK1: enables, IEA
- EIF2AK2: enables, IEA
- EIF2AK3: enables, IBA; IEA

GO term: eukaryotic translation initiation factor 2alpha kinase activity
Catalysis of the reaction: ATP + [eukaryotic translation initiation factor 2 alpha subunit] = ADP + [eukaryotic translation initiation factor 2 alpha subunit] phosphate.
Identifier: GO:0004694
Parent terms: is a protein serine/threonine kinase activity
